RPH3AL
Homo sapiens, Harmonizome dataset Pathway Commons Protein-Protein Interactions

rabphilin 3A-like (without C2 domains). The protein encoded by this gene plays a direct regulatory role in calcium-ion-dependent exocytosis in both endocrine and exocrine cells and plays a key role in insulin secretion by pancreatic cells. This gene is likely a tumor suppressor. Alternative splicing results in multiple transcript variants encoding distinct isoforms. [provided by RefSeq, Jun 2010] (NCBI Entrez Gene Database, 9501)

Link: http://www.ncbi.nlm.nih.gov/gene/9501
Set type: interacting protein
Association: protein-protein associations from low-throughput or high-throughput protein-protein interaction data
Measurement: association by data aggregation

Genes (13):
RAB26, RAB27A, RAB27B, RAB3A, RAB3B, RAB3C, RAB3D, RAB3GAP1, RAB8A, RIMS2, TCEA3, UNC13B, ZYX
